Relations of Homo sapiens ST13 in MSigDB transcription factor motif sets, through Pathway Commons

ST13 has its expression controlled by ATF2; ATF3; CREB1; ETS2; HSF1; HSF2; JUN; NR3C1; PGR; RFX1.